Curated Gene Ontology annotations of one organism
Evidence codes: ISS sequence or structural similarity

arylformamidase activity (molecular function, GO:0004061)
- kynB (Kynurenine formamidase): enables, ISS

transaldolase activity (molecular function, GO:0004801)
- tal (Transaldolase): enables, ISS

L-tryptophan catabolic process (biological process, GO:0006569)
- kynB: involved in, ISS

Organism: Cupriavidus taiwanensis LMG 19424
